Organism: Oryza sativa
Source: Plant Cell Marker DataBase
Tissue: flower

Markers, bulk rna-seq evidence (54):
- LOC_Os07g15400
- OSJNBa0091F23.38
- LOC4326746 (uncharacterized LOC4326746)
- Os01g0275500
- LOC_Os11g26600
- LOC4349226 (L-type lectin-domain containing receptor kinase SIT2-like)
- LOC107276484 (protein DETOXIFICATION 55)
- Os03g0113600
- LOC107276013 (uncharacterized LOC107276013)
- LOC4349982 (pectinesterase 2)
- Os12g0617700
- Os06g0319900
- Os02g0214100
- LOC_Os02g56870
- LOC_Os11g08250
- LOC4338890 (protein VASCULATURE COMPLEXITY AND CONNECTIVITY)
- Os03g0643522
- OsCLE504
- Os02g0651200
- Os03g0393650
- Os06g0672000
- LOC_Os10g19904
- LOC_Os08g30500
- LOC9270940 (strigolactone esterase RMS3)
- Os11g0523200
- LOC4324643 (endoglucanase 2-like)
- Os04g0593900
- LOC_Os05g30470
- Os05g0198000
- LOC_Os04g55380
- LOC_Os02g07495
- Os02g0776200
- LOC_Os09g37470
- LOC_Os11g39910
- LOC9268197 (basic blue protein)
- Os02g0776000
- LOC4337628 (classical arabinogalactan protein 9)
- LOC107275409 (uncharacterized LOC107275409)
- LOC_Os01g56840
- LOC_Os09g28780
- LOC_Os11g26725
- LOC107278718 (receptor-like protein 52)
- LOC_Os02g53570
- Os01g0520500
- LOC4333144 (acyl-[acyl-carrier-protein] desaturase 4, chloroplastic-like)
- LOC9268011 (pectinesterase 2)
- LOC9268430 (protein YABBY 7-like)
- LOC_Os06g46020
- Os09g0339800
- LOC4324929 (UDP-glycosyltransferase 1)
- LOC4335393 (pathogenesis-related protein PRMS)
- LOC107278042 (putative cysteine proteinase inhibitor 7)
- LOC107276263 (transcription factor TGAL1-like)
- OsCLE501

Markers, experimental evidence (9):
- LOC4332058 (protein DROOPING LEAF-like): PMID 30715478
- LOC4338067 (MADS-box transcription factor 58-like): PMID 30715478
- LOC4325650 (AP2/ERF and B3 domain-containing protein Os01g0693400-like): PMID 32554473
- LOC4340427 (LRR receptor-like serine/threonine-protein kinase ER1): PMID 32616661
- LOC4333973 (homeobox protein knotted-1-like 6): PMID 33450933
- LOC4351753 (MADS-box transcription factor 13-like): PMID 33035313
- LOC4324859 (rop guanine nucleotide exchange factor 7): PMID 30062598
- LOC9271572 (MADS-box transcription factor 3-like): PMID 30715478
- LOC4341780 (protein RGF1 INDUCIBLE TRANSCRIPTION FACTOR 1): PMID 31207036

Cell type: carpel, flower
Plant Ontology: PO:0009030
